Set: MP_ABNORMAL_HEART_LOOPING
Species: Mus musculus
Database: MSigDB 2026.2.Mm, Mammalian Phenotype Ontology
Description: any anomaly in the characteristic morphogenetic movements where the primitive heart tube loops asymmetrically during early development; this looping brings the primitive heart chambers into alignment preceding their future integration
Exact source: MP:0000269

Members (139):
- 2700049A03Rik (RIKEN cDNA 2700049A03 gene)
- 4933427D14Rik (RIKEN cDNA 4933427D14 gene)
- Acvr2b (activin receptor IIB)
- Aldh1a2 (aldehyde dehydrogenase family 1, subfamily A2)
- Bcor (BCL6 interacting corepressor)
- Bicc1 (BicC family RNA binding protein 1)
- Bmp4 (bone morphogenetic protein 4)
- C2cd3 (C2 calcium-dependent domain containing 3)
- Ccdc160 (coiled-coil domain containing 160)
- Ccm2 (cerebral cavernous malformation 2)
- Cep120 (centrosomal protein 120)
- Cep164 (centrosomal protein 164)
- Cep20 (centrosomal protein 20)
- Cfc1 (cryptic, EGF-CFC family member 1)
- Cited2 (Cbp/p300-interacting transactivator, with Glu/Asp-rich carboxy-terminal domain, 2)
- Cluap1
- Cyp26a1 (cytochrome P450, family 26, subfamily a, polypeptide 1)
- Dand5 (DAN domain family member 5, BMP antagonist)
- Dda1 (DET1 and DDB1 associated 1)
- Ddx11 (DEAD/H box helicase 11)
- Det1 (DET1 partner of COP1 E3 ubiquitin ligase)
- Disp1 (dispatched RND transporter family member 1)
- Dll1 (delta like canonical Notch ligand 1)
- Dnaaf2 (dynein, axonemal assembly factor 2)
- Dync2h1 (dynein cytoplasmic 2 heavy chain 1)
- Dync2i2 (dynein 2 intermediate chain 2)
- Dync2li1 (dynein cytoplasmic 2 light intermediate chain 1)
- Efnb2 (ephrin B2)
- Elp1 (elongator complex protein 1)
- Emsy (EMSY, BRCA2-interacting transcriptional repressor)
- Eng (endoglin)
- Ephb4 (Eph receptor B4)
- Fgfr1 (fibroblast growth factor receptor 1)
- Fhod3 (formin homology 2 domain containing 3)
- Flnc (filamin C, gamma)
- Foxh1 (forkhead box H1)
- Foxj1 (forkhead box J1)
- Foxo1 (forkhead box O1)
- Furin (furin, paired basic amino acid cleaving enzyme)
- Fuz (fuzzy planar cell polarity protein)
- Gata4 (GATA binding protein 4)
- Gjc1 (gap junction protein, gamma 1)
- Glmn (glomulin, FKBP associated protein)
- Gng5 (G protein subunit gamma 5)
- Got2 (glutamatic-oxaloacetic transaminase 2, mitochondrial)
- Gtf2i (general transcription factor II I)
- Gtf2ird1 (general transcription factor II I repeat domain-containing 1)
- Hacd2 (3-hydroxyacyl-CoA dehydratase 2)
- Hand1 (heart and neural crest derivatives expressed 1)
- Hand2 (heart and neural crest derivatives expressed 2)
- Hif1a (hypoxia inducible factor 1, alpha subunit)
- Hira (histone cell cycle regulator)
- Hyls1 (HYLS1, centriolar and ciliogenesis associated)
- Ift122 (intraflagellar transport 122)
- Ift140 (intraflagellar transport 140)
- Ift172 (intraflagellar transport 172)
- Ift43 (intraflagellar transport 43)
- Ift46 (intraflagellar transport 46)
- Ift52 (intraflagellar transport 52)
- Ift57 (intraflagellar transport 57)
- Ift88 (intraflagellar transport 88)
- Intu (inturned planar cell polarity protein)
- Invs (inversin)
- Isl1 (ISL1 transcription factor, LIM/homeodomain)
- Isyna1 (myo-inositol 1-phosphate synthase A1)
- Kcnh2 (potassium voltage-gated channel, subfamily H (eag-related), member 2)
- Kctd5 (potassium channel tetramerisation domain containing 5)
- Kdm2a (lysine (K)-specific demethylase 2A)
- Kdm6a (lysine (K)-specific demethylase 6A)
- Kif3a (kinesin family member 3A)
- Kif3b (kinesin family member 3B)
- Kmt2b (lysine (K)-specific methyltransferase 2B)
- Lbx1 (ladybird homeobox 1)
- Lipt2 (lipoyl(octanoyl) transferase 2 (putative))
- Mapk7 (mitogen-activated protein kinase 7)
- Mbd4 (methyl-CpG binding domain protein 4)
- Mecom (MDS1 and EVI1 complex locus)
- Med12 (mediator complex subunit 12)
- Mef2c (myocyte enhancer factor 2C)
- Megf8 (multiple EGF-like-domains 8)
- Mesp1 (mesoderm posterior 1)
- Mgat1 (mannoside acetylglucosaminyltransferase 1)
- Mib1 (MIB E3 ubiquitin protein ligase 1)
- Mks1 (MKS transition zone complex subunit 1)
- Myl7 (myosin, light polypeptide 7, regulatory)
- Ncstn (nicastrin)
- Ndufb5 (NADH:ubiquinone oxidoreductase subunit B5)
- Nkx2-5 (NK2 homeobox 5)
- Nodal (nodal growth differentiation factor)
- Nr6a1 (nuclear receptor subfamily 6, group A, member 1)
- Nudcd1 (NudC domain containing 1)
- Ovol2 (ovo like zinc finger 2)
- Paxip1 (PAX interacting (with transcription-activation domain) protein 1)
- Pcgf1 (polycomb group ring finger 1)
- Pcsk6 (proprotein convertase subtilisin/kexin type 6)
- Phc1 (polyhomeotic 1)
- Pibf1 (progesterone immunomodulatory binding factor 1)
- Pigq (phosphatidylinositol glycan anchor biosynthesis, class Q)
- Pkd2 (polycystin 2, transient receptor potential cation channel)
- Pkn2 (protein kinase N2)
- Pofut1 (protein O-fucosyltransferase 1)
- Polb (polymerase (DNA directed), beta)
- Ptprj (protein tyrosine phosphatase receptor type J)
- Qki (quaking, KH domain containing RNA binding)
- Rad9a (RAD9 checkpoint clamp component A)
- Rbl2 (RB transcriptional corepressor like 2)
- Rdh10 (retinol dehydrogenase 10 (all-trans))
- Rere (arginine glutamic acid dipeptide (RE) repeats)
- Rfx3 (regulatory factor X, 3 (influences HLA class II expression))
- Rttn (rotatin)
- Rybp (RING1 and YY1 binding protein)
- Sass6 (SAS-6 centriolar assembly protein)
- Slc30a9 (solute carrier family 30 (zinc transporter), member 9)
- Smad5 (SMAD family member 5)
- Smg1 (SMG1 nonsense mediated mRNA decay associated PI3K related kinase)
- Smo (smoothened, frizzled class receptor)
- Sufu (SUFU negative regulator of hedgehog signaling)
- T (brachyury, T-box transcription factor T)
- Tal1 (T cell acute lymphocytic leukemia 1)
- Tbx20 (T-box 20)
- Tbx3 (T-box 3)
- Tbx5 (T-box 5)
- Tbx6 (T-box 6)
- Tctn3 (tectonic family member 3)
- Tedc1 (tubulin epsilon and delta complex 1)
- Tgds (TDP-glucose 4,6-dehydratase)
- Tgfb2 (transforming growth factor, beta 2)
- Tmed2 (transmembrane p24 trafficking protein 2)
- Tmod1 (tropomodulin 1)
- Tnnt2 (troponin T2, cardiac)
- Tpm1 (tropomyosin 1, alpha)
- Ttbk2 (tau tubulin kinase 2)
- Uqcc3 (ubiquinol-cytochrome c reductase complex assembly factor 3)
- Usp9x (ubiquitin specific peptidase 9, X chromosome)
- Vangl2 (VANGL planar cell polarity 2)
- Vcan (versican)
- Wasf2 (WASP family, member 2)
- Wdr35 (WD repeat domain 35)
- Zic3 (zinc finger protein of the cerebellum 3)
